Organism: Homo sapiens
Source: Harmonizome dataset GO Biological Process Annotations 2015
Set type: biological process

Genes (8):
- MAPK14 (mitogen-activated protein kinase 14)
- CDKN1A (cyclin dependent kinase inhibitor 1A)
- MAPKAPK5 (MAPK activated protein kinase 5)
- TP53 (tumor protein p53)
- PLA2R1 (phospholipase A2 receptor 1)
- WNT16 (Wnt family member 16)
- BMAL1 (basic helix-loop-helix ARNT like 1)
- SIRT1 (sirtuin 1)

Gene list: stress-induced premature senescence
A cellular senescence process associated with the dismantling of a cell as a response to environmental factors such as hydrogen peroxide or X-rays. (Gene Ontology, GO_0090400)
Link: http://amigo.geneontology.org/amigo/term/GO:0090400
